# polycystic kidney disease 3

Organism: Drosophila melanogaster
Source: Alliance of Genome Resources disease annotations
Evidence codes: IEA electronic annotation

A autosomal dominant polycystic kidney disease that has material basis in autosomal dominant inheritance of mutation in the GANAB gene on chromosome 11q12.3.

Associated genes (1):
- GCS2alpha (Glucosidase 2 alpha subunit): implicated via orthology, IEA based on GANAB (Hsa)

Identifier: DOID:0110860
Synonyms: adult polycystic kidney disease, type 3; adult polycystic kidney disease, type III; APKD3; PKD3; polycystic kidney disease 3 with or without polycystic liver disease
Parent terms: is a autosomal dominant polycystic kidney disease
